Non-small cell lung cancer stage IIIB
Homo sapiens, DisGeNET, all sources

UMLS: C0278984
Class: Neoplastic Process

Score below 0.1, mostly text-mined (11):
CALCR, CALR, EGFR, KISS1, ABCB1, PTGS2, SLC6A8, CD274, S100A14, PDCD1LG2, S100A7A
